NCIH716
Homo sapiens, Harmonizome dataset CCLE Cell Line Gene Mutation Profiles

Set type: cell line
Association: gene-cell line associations by mutation of gene in cell line
Measurement: gene mutation by hybrid capture sequencing

Genes (105):
- CREB3L2 (cAMP responsive element binding protein 3 like 2)
- VEGFC (vascular endothelial growth factor C)
- MAP3K14 (mitogen-activated protein kinase kinase kinase 14)
- GUCY1A2 (guanylate cyclase 1 soluble subunit alpha 2)
- NUDT11 (nudix hydrolase 11)
- MN1 (MN1 proto-oncogene, transcriptional regulator)
- ADGRG4 (adhesion G protein-coupled receptor G4)
- RECQL4 (RecQ like helicase 4)
- MAPKAPK3 (MAPK activated protein kinase 3)
- AKAP9 (A-kinase anchoring protein 9)
- EPS15 (epidermal growth factor receptor pathway substrate 15)
- CDK11B (cyclin dependent kinase 11B)
- MMP2 (matrix metallopeptidase 2)
- EP300 (EP300 lysine acetyltransferase)
- USP6 (ubiquitin specific peptidase 6)
- ACACA (acetyl-CoA carboxylase alpha)
- ATR (ATR checkpoint kinase)
- FZD1 (frizzled class receptor 1)
- NR1H2 (nuclear receptor subfamily 1 group H member 2)
- MAP2K6 (mitogen-activated protein kinase kinase 6)
- ASPH (aspartate beta-hydroxylase)
- NCOA3 (nuclear receptor coactivator 3)
- TP53 (tumor protein p53)
- NIPBL (NIPBL cohesin loading factor)
- RIF1 (replication timing regulatory factor 1)
- TTBK1 (tau tubulin kinase 1)
- CLTCL1 (clathrin heavy chain like 1)
- AURKC (aurora kinase C)
- PRKCQ (protein kinase C theta)
- ILK (integrin linked kinase)
- FMN2 (formin 2)
- AKAP12 (A-kinase anchoring protein 12)
- KLK7 (kallikrein related peptidase 7)
- EIF4E (eukaryotic translation initiation factor 4E)
- EPHB4 (EPH receptor B4)
- BTG1 (BTG anti-proliferation factor 1)
- DBF4 (DBF4-CDC7 kinase regulatory subunit)
- ADAM22 (ADAM metallopeptidase domain 22)
- MFSD2A (MFSD2 lysolipid transporter A, lysophospholipid)
- MAML3 (mastermind like transcriptional coactivator 3)
- FN1 (fibronectin 1)
- SSU72 (SSU72 homolog, RNA polymerase II CTD phosphatase)
- ULK4 (unc-51 like kinase 4)
- IRS1 (insulin receptor substrate 1)
- MAST4 (microtubule associated serine/threonine kinase family member 4)
- PTPRD (protein tyrosine phosphatase receptor type D)
- TAOK3 (TAO kinase 3)
- ESR2 (estrogen receptor 2)
- CACNB2 (calcium voltage-gated channel auxiliary subunit beta 2)
- NTRK3 (neurotrophic receptor tyrosine kinase 3)
- GUCY2C (guanylate cyclase 2C)
- TENM1 (teneurin transmembrane protein 1)
- CEP43 (centrosomal protein 43)
- IL6ST (interleukin 6 cytokine family signal transducer)
- KRAS (KRas proto-oncogene, GTPase)
- DACH1 (dachshund family transcription factor 1)
- ITGB1 (integrin subunit beta 1)
- FADD (Fas associated via death domain)
- HNF1A (HNF1 homeobox A)
- FLI1 (Fli-1 proto-oncogene, ETS transcription factor)
- MAML2 (mastermind like transcriptional coactivator 2)
- STK31 (serine/threonine kinase 31)
- MSH3 (mutS homolog 3)
- EDN1 (endothelin 1)
- TMEM123 (transmembrane protein 123)
- ADAM28 (ADAM metallopeptidase domain 28)
- NUP214 (nucleoporin 214)
- NEK3 (NIMA related kinase 3)
- PDE4DIP (phosphodiesterase 4D interacting protein)
- ADAM17 (ADAM metallopeptidase domain 17)
- GLI2 (GLI family zinc finger 2)
- UBE3B (ubiquitin protein ligase E3B)
- FANCE (FA complementation group E)
- TP63 (tumor protein p63)
- BRD2 (bromodomain containing 2)
- PLK1 (polo like kinase 1)
- TNRC6B (trinucleotide repeat containing adaptor 6B)
- TTN (titin)
- PRKDC (protein kinase, DNA-activated, catalytic subunit)
- PPP3R1 (protein phosphatase 3 regulatory subunit B, alpha)
- ABCC3 (ATP binding cassette subfamily C member 3)
- PAX3 (paired box 3)
- MAPK14 (mitogen-activated protein kinase 14)
- LRGUK (leucine rich repeats and guanylate kinase domain containing)
- MECOM (MDS1 and EVI1 complex locus)
- ALPK2 (alpha kinase 2)
- MAF (MAF bZIP transcription factor)
- NCAM1 (neural cell adhesion molecule 1)
- RPS6KL1 (ribosomal protein S6 kinase like 1)
- ETV1 (ETS variant transcription factor 1)
- EIF4A2 (eukaryotic translation initiation factor 4A2)
- TBCK (TBC1 domain containing kinase)
- KMT2C (lysine methyltransferase 2C)
- NPR1 (natriuretic peptide receptor 1)
- PCDH15 (protocadherin related 15)
- GRIA3 (glutamate ionotropic receptor AMPA type subunit 3)
- ALS2 (alsin Rho guanine nucleotide exchange factor ALS2)
- FANCD2 (FA complementation group D2)
- MYLK (myosin light chain kinase)
- CIC (capicua transcriptional repressor)
- STK40 (serine/threonine kinase 40)
- CDH1 (cadherin 1)
- RAPGEF2 (Rap guanine nucleotide exchange factor 2)
- FGFR3 (fibroblast growth factor receptor 3)
- ZBTB16 (zinc finger and BTB domain containing 16)
